GO term: GTP cyclohydrolase II activity
Species: Schizosaccharomyces pombe
Database: Gene Ontology annotations
Description: Catalysis of the reaction: GTP + 4 H2O = 2,5-diamino-6-hydroxy-4-(5-phosphoribosylamino)-pyrimidine + formate + 3 H+ + 2 phosphate.
Identifier: GO:0003935
Parent terms: is a GTP cyclohydrolase activity
Aspect: molecular function
Evidence codes: IEA electronic annotation; ISO sequence orthology

Genes annotated directly (2):
- rib1 (GTP cyclohydrolase): enables, IEA; ISO
- urg1 (GTP cyclohydrolase II): enables, IEA
